ouabain BOSS
Homo sapiens, Enrichr library DSigDB

Set type: genes related to a drug: targets, kinase assay hits, perturbation signatures and literature links
Resource: http://tanlab.ucdenver.edu/DSigDB/DSigDBv1.0/

Genes (61):
- SLC25A20 (solute carrier family 25 member 20)
- CYP19A1 (cytochrome P450 family 19 subfamily A member 1)
- MDM4 (MDM4 regulator of p53)
- RYR1 (ryanodine receptor 1)
- TNF (tumor necrosis factor)
- RHO (rhodopsin)
- ATP1A1 (ATPase Na+/K+ transporting subunit alpha 1)
- CASP3 (caspase 3)
- KNG1 (kininogen 1)
- NOD2 (nucleotide binding oligomerization domain containing 2)
- INS (insulin)
- SLC7A1 (solute carrier family 7 member 1)
- SLC8A1 (solute carrier family 8 member A1)
- CAV3 (caveolin 3)
- ROS1 (ROS proto-oncogene 1, receptor tyrosine kinase)
- TNFSF10 (TNF superfamily member 10)
- AGT (angiotensinogen)
- ITPR3 (inositol 1,4,5-trisphosphate receptor type 3)
- SCD (stearoyl-CoA desaturase)
- ESR1 (estrogen receptor 1)
- ABCA1 (ATP binding cassette subfamily A member 1)
- NR3C2 (nuclear receptor subfamily 3 group C member 2)
- BCL2 (BCL2 apoptosis regulator)
- SLC6A3 (solute carrier family 6 member 3)
- EGFR (epidermal growth factor receptor)
- ATP8A2 (ATPase phospholipid transporting 8A2)
- NOD1 (nucleotide binding oligomerization domain containing 1)
- S1PR4 (sphingosine-1-phosphate receptor 4)
- STAT3 (signal transducer and activator of transcription 3)
- APP (amyloid beta precursor protein)
- ADRA1A (adrenoceptor alpha 1A)
- AR (androgen receptor)
- ATP1A2 (ATPase Na+/K+ transporting subunit alpha 2)
- AURKB (aurora kinase B)
- LDHA (lactate dehydrogenase A)
- MUC7 (mucin 7, secreted)
- NR3C1 (nuclear receptor subfamily 3 group C member 1)
- KLF5 (KLF transcription factor 5)
- GMNN (geminin DNA replication inhibitor)
- TLX2 (T cell leukemia homeobox 2)
- PRRT2 (proline rich transmembrane protein 2)
- TDP1 (tyrosyl-DNA phosphodiesterase 1)
- MDM2 (MDM2 proto-oncogene)
- NPY2R (neuropeptide Y receptor Y2)
- SLC24A3 (solute carrier family 24 member 3)
- STK33 (serine/threonine kinase 33)
- ATAD5 (ATPase family AAA domain containing 5)
- PTBP1 (polypyrimidine tract binding protein 1)
- BDNF-AS (BDNF antisense RNA)
- MAPK3 (mitogen-activated protein kinase 3)
- DDR2 (discoidin domain receptor tyrosine kinase 2)
- NPY1R (neuropeptide Y receptor Y1)
- DECR1 (2,4-dienoyl-CoA reductase 1)
- EGF (epidermal growth factor)
- EPHB2 (EPH receptor B2)
- ACE (angiotensin I converting enzyme)
- EDN1 (endothelin 1)
- CDT1 (chromatin licensing and DNA replication factor 1)
- ATP1B1 (ATPase Na+/K+ transporting subunit beta 1)
- PCNA (proliferating cell nuclear antigen)
- OPTN (optineurin)
